# growth plate cartilage chondrocyte differentiation

Organism: Gallus gallus
Source: Gene Ontology annotations
Aspect: biological process
Evidence codes: IEA electronic annotation; ISS sequence or structural similarity

The process in which a chondroblast acquires specialized structural and/or functional features of a chondrocyte that will contribute to the growth of a bone. A chondrocyte is a polymorphic cell that forms cartilage.

Genes annotated directly (2):
- ATF2 (activating transcription factor 2): involved in, IEA
- NPPC (natriuretic peptide C): involved in, IEA; ISS

Further genes annotated to more specific terms (5):
A0A8V0ZYL9, CTDSPL2, SHH, SOX9, TSKU

Identifier: GO:0003418
Parent terms: is a chondrocyte differentiation involved in endochondral bone morphogenesis; part of growth plate cartilage development
Child terms with annotated genes: growth plate cartilage chondrocyte development (5)
